GO Biological Process Annotations 2023
Organism: Homo sapiens
Source: Harmonizome
curated annotations of genes with biological processes

GDF9 (regulation of progesterone secretion; Any process that modulates the frequency, rate or extent of progesterone secretion. (Gene Ontology, GO_2000870))
CORO1A, FCGR3A, KLRF2, NKG7, VAMP2, VAMP7 (natural killer cell degranulation; The regulated exocytosis of secretory granules containing preformed mediators such as perforin and granzymes by a natural killer cell. (Gene Ontology, GO_0043320))
BMPR2 (regulation of lung blood pressure; The process that modulates the force with which blood travels through the lungs. The process is controlled by a balance of processes that increase pressure and decrease pressure. (Gene Ontology, GO_0014916))
VPS4A (actomyosin contractile ring contraction)
CD200 (negative regulation of matrix metallopeptidase secretion)
HDAC10, HDAC6 (macromolecule deacylation; The removal of an acyl group, any group or radical of the form RCO- where R is an organic group, from a macromolecule. (Gene Ontology, GO_0098732))
NDUFA9 (ubiquinone-6 metabolic process)
DNPH1 (nucleoside monophosphate catabolic process; The chemical reactions and pathways resulting in the breakdown of a nucleoside monophosphate, a compound consisting of a nucleobase linked to a deoxyribose or ribose sugar esterified with phosphate on the sugar. (Gene Ontology, GO_0009125))
CYP1A1 (ethylene metabolic process)
RTN4 (regulation of ERBB3 signaling pathway)
E2F7, E2F8 (chorionic trophoblast cell differentiation; The process in which relatively unspecialized cells of the ectoplacental cone acquire specialized structural and/or functional features that characterize chorionic trophoblasts. These cells will migrate towards the spongiotrophoblast layer and give rise to syncytiotrophoblasts of the labyrinthine layer. (Gene Ontology, GO_0060718))
LRRK2, MARCHF7, MTA1, RBX1, SASH1, TAF1 (regulation of protein autoubiquitination; Any process that modulates the frequency, rate or extent of protein autoubiquitination. (Gene Ontology, GO_1902498))
ADAM11 (behavioral response to chemical pain)
IPMK, ITPKB (inositol trisphosphate metabolic process; The chemical reactions and pathways involving myo-inositol phosphate, 1,2,3,4,5,6-cyclohexanehexol, with three phosphate groups attached. (Gene Ontology, GO_0032957))
ACE, CTSH, ECE1, MME (neuropeptide catabolic process; The chemical reactions and pathways resulting in the breakdown of neuropeptides. Neuropeptides are signaling peptides that travel across a synaptic junction. (Gene Ontology, GO_0010813))
IVL, RNF113A (isopeptide cross-linking; The formation of a covalent cross-link between or within peptide chains, where either the amino group or the carboxyl group, or both, are not attached to the alpha carbon. (Gene Ontology, GO_0018262))
VCP (flavin adenine dinucleotide metabolic process; The chemical reactions and pathways involving flavin adenine dinucleotide, which acts as a coenzyme or prosthetic group of various flavoprotein oxidoreductase enzymes. (Gene Ontology, GO_0072387))
CTPS1, CTPS2, ENTPD4, ENTPD7 (CTP metabolic process; The chemical reactions and pathways involving CTP, cytidine triphosphate. (Gene Ontology, GO_0046036))
SLC38A1 (positive regulation of glutamine transport)
WNT7B (trachea morphogenesis; The process in which a trachea is generated and organized. The trachea is the portion of the airway that attaches to the bronchi as it branches. (Gene Ontology, GO_0060439))
IDI1, IDI2 (isopentenyl diphosphate metabolic process; The chemical reactions and pathways involving isopentenyl diphosphate, an isomer of dimethylallyl diphosphate and the key precursor of all isoprenoids. (Gene Ontology, GO_0046490))
BCO2 (lutein metabolic process)
SLC12A2 (regulation of aspartate secretion)
DUT (dUTP metabolic process; The chemical reactions and pathways involving dUTP, deoxyuridine (5'-)triphosphate. (Gene Ontology, GO_0046080))
CASTOR2, CASTOR3P, CASTOR1 (response to L-arginine)
CLEC7A, LRRK2, NXF2, TCP11, TCP11X1 (regulation of cell maturation; Any process that modulates the frequency, rate or extent of cell maturation. (Gene Ontology, GO_1903429))
COBL, RIPPLY1 (somite specification; The process in which individual somites establish identity during embryogenesis. (Gene Ontology, GO_0001757))
RPS6KA1 (regulation of hepatic stellate cell activation; Any process that modulates the frequency, rate or extent of hepatic stellate cell activation. (Gene Ontology, GO_2000489))
GDF1, OPRD1, PRKN, PINK1 (cellular response to toxic substance; Any process that results in a change in state or activity of a cell (in terms of movement, secretion, enzyme production, gene expression, etc.) as a result of a toxic stimulus. (Gene Ontology, GO_0097237))
ABCA2, SLC27A1 (negative regulation of phospholipid metabolic process; Any process that stops, prevents or reduces the frequency, rate or extent of phospholipid metabolic process. (Gene Ontology, GO_1903726))
